Relations of Homo sapiens ARHGAP24 in curated interaction databases, through Pathway Commons

ARHGAP24 interacts with AARS1 (BioGRID) [PMID 36168627]; ABCE1 (BioGRID) [PMID 36168627]; ABCF1 (BioGRID) [PMID 36168627]; ACAT1 (IntAct/BioGRID) [PMID 32203420]; ACLY (BioGRID) [PMID 36168627]; ACO1 (BioGRID) [PMID 36168627]; ACO2 (BioGRID) [PMID 36168627]; ACTB (BioGRID) [PMID 36168627]; ACTG1 (BioGRID) [PMID 36168627]; ACTN1 (BioGRID) [PMID 36168627]; ACTN4 (BioGRID) [PMID 36168627]; ADAR (BioGRID) [PMID 36168627]; ADD3 (BioGRID) [PMID 36168627]; AGAP3 (BioGRID) [PMID 36168627]; AHCYL1 (BioGRID) [PMID 36168627]; AHCYL2 (BioGRID) [PMID 36168627]; AIFM1 (BioGRID) [PMID 36168627]; AK2 (BioGRID) [PMID 36168627]; AK9 (BioGRID) [PMID 36168627]; AKAP8L (BioGRID) [PMID 36168627]; ALB (BioGRID) [PMID 36168627]; ALDH18A1 (BioGRID) [PMID 36168627]; AMOT (BioGRID) [PMID 36168627]; ANXA6 (BioGRID) [PMID 36168627]; AP1B1 (BioGRID) [PMID 36168627].
ARHGAP24 interacts with AP1G1 (BioGRID) [PMID 36168627]; AP2B1 (BioGRID) [PMID 36168627]; AP3B1 (BioGRID) [PMID 36168627]; APP (BioGRID) [PMID 21832049]; ARAP2 (BioGRID) [PMID 32203420]; ARHGAP32 (IntAct/BioGRID) [PMID 32203420]; ATAD3A (BioGRID) [PMID 36168627]; ATAD3B (BioGRID) [PMID 36168627]; ATIC (BioGRID) [PMID 36168627]; ATP1A1 (BioGRID) [PMID 36168627]; ATP5F1A (BioGRID) [PMID 36168627]; ATXN2L (BioGRID) [PMID 36168627]; BOLA2 (BioGRID) [PMID 32203420]; BOLA2B (BioGRID) [PMID 32203420]; BRIX1 (BioGRID) [PMID 32203420]; CAD (BioGRID) [PMID 36168627]; CAND1 (BioGRID) [PMID 36168627]; CANX (BioGRID) [PMID 36168627]; CAP1 (BioGRID) [PMID 36168627]; CARS1 (BioGRID) [PMID 36168627]; CAT (BioGRID) [PMID 36168627]; CBS (BioGRID) [PMID 36168627]; CCAR2 (BioGRID) [PMID 36168627]; CCDC86 (BioGRID) [PMID 32203420]; CCT2 (BioGRID) [PMID 36168627].
ARHGAP24 interacts with CCT3 (BioGRID) [PMID 36168627]; CCT4 (BioGRID) [PMID 36168627]; CCT5 (BioGRID) [PMID 36168627]; CCT6A (BioGRID) [PMID 36168627]; CCT7 (BioGRID) [PMID 36168627]; CCT8 (BioGRID) [PMID 36168627]; CDC42 (IntAct) [PMID 16862148]; CFL1 (BioGRID) [PMID 32203420]; CKAP4 (BioGRID) [PMID 36168627]; CKB (IntAct/BioGRID) [PMID 32203420, 36168627]; CLPX (BioGRID) [PMID 36168627]; CMYA5 (BioGRID) [PMID 36168627]; COL1A1 (BioGRID) [PMID 36168627]; COL1A2 (BioGRID) [PMID 36168627]; COPB1 (BioGRID) [PMID 36168627]; COPB2 (BioGRID) [PMID 36168627]; COPG1 (BioGRID) [PMID 36168627]; COPG2 (BioGRID) [PMID 36168627]; CORO1C (BioGRID) [PMID 36168627]; CPNE3 (BioGRID) [PMID 36168627]; CPS1 (BioGRID) [PMID 36168627]; CPSF6 (BioGRID) [PMID 36168627]; CSDE1 (BioGRID) [PMID 36168627]; CSE1L (BioGRID) [PMID 36168627]; CTNNB1 (BioGRID) [PMID 36168627].
ARHGAP24 interacts with CTTN (BioGRID) [PMID 36168627]; CUL1 (BioGRID) [PMID 36168627]; CUL2 (BioGRID) [PMID 36168627]; CUL3 (BioGRID) [PMID 36168627]; CUL4B (BioGRID) [PMID 36168627]; CUL5 (BioGRID) [PMID 36168627]; DARS2 (BioGRID) [PMID 36168627]; DBN1 (BioGRID) [PMID 36168627]; DDB1 (IntAct/BioGRID) [PMID 32203420, 36168627]; DDX1 (BioGRID) [PMID 36168627]; DDX17 (BioGRID) [PMID 36168627]; DDX21 (BioGRID) [PMID 36168627]; DDX27 (BioGRID) [PMID 36168627]; DDX3X (BioGRID) [PMID 36168627]; DDX3Y (BioGRID) [PMID 36168627]; DDX5 (BioGRID) [PMID 36168627]; DDX50 (BioGRID) [PMID 32203420, 36168627]; DEK (IntAct/BioGRID) [PMID 32203420]; DHTKD1 (BioGRID) [PMID 36168627]; DHX15 (BioGRID) [PMID 36168627]; DIRAS2 (BioGRID) [PMID 36168627]; DIS3 (BioGRID) [PMID 36168627]; DLAT (BioGRID) [PMID 36168627]; DLD (IntAct/BioGRID) [PMID 32203420]; DNAAF5 (BioGRID) [PMID 36168627].
ARHGAP24 interacts with DNAJC10 (BioGRID) [PMID 36168627]; DNAJC11 (BioGRID) [PMID 36168627]; DOCK10 (BioGRID) [PMID 36168627]; DPY30 (IntAct/BioGRID) [PMID 32203420]; EBNA1BP2 (BioGRID) [PMID 32203420]; EEF1A1 (BioGRID) [PMID 36168627]; EEF2 (BioGRID) [PMID 36168627]; EFTUD2 (BioGRID) [PMID 36168627]; EIF3B (BioGRID) [PMID 36168627]; EIF3C (BioGRID) [PMID 36168627]; EIF3D (BioGRID) [PMID 36168627]; EIF3L (BioGRID) [PMID 36168627]; EIF4B (BioGRID) [PMID 36168627]; EIF4G2 (BioGRID) [PMID 36168627]; ENAH (BioGRID) [PMID 36168627]; ENO1 (BioGRID) [PMID 36168627]; ENO2 (BioGRID) [PMID 36168627]; ENO3 (BioGRID) [PMID 36168627]; ESYT2 (BioGRID) [PMID 36168627]; EZR (BioGRID) [PMID 36168627]; FARSB (BioGRID) [PMID 36168627]; FLNA (IntAct/DIP/HPRD) [PMID 16862148, 21926999]; FOXK1 (BioGRID) [PMID 36168627]; FUBP1 (BioGRID) [PMID 36168627]; FXR2 (BioGRID) [PMID 36168627].
ARHGAP24 interacts with G3BP1 (BioGRID) [PMID 36168627]; G6PD (BioGRID) [PMID 36168627]; GANAB (BioGRID) [PMID 36168627]; GAPDH (BioGRID) [PMID 36168627]; GAPDHS (BioGRID) [PMID 36168627]; GART (BioGRID) [PMID 36168627]; GFM2 (BioGRID) [PMID 36168627]; GFPT1 (BioGRID) [PMID 36168627]; GGT7 (BioGRID) [PMID 36168627]; GLA (BioGRID) [PMID 36168627]; GLDC (BioGRID) [PMID 36168627]; GMPR2 (BioGRID) [PMID 36168627]; GOT1 (BioGRID) [PMID 36168627]; GPHN (BioGRID) [PMID 36168627]; GPI (BioGRID) [PMID 36168627]; GPS1 (BioGRID) [PMID 36168627]; GRK2 (BioGRID) [PMID 36168627]; GSN (BioGRID) [PMID 36168627]; GSPT1 (BioGRID) [PMID 36168627]; GTF2I (BioGRID) [PMID 36168627]; GTF3C4 (BioGRID) [PMID 36168627]; GTPBP8 (BioGRID) [PMID 36168627]; GYS1 (BioGRID) [PMID 36168627]; H1-2 (BioGRID) [PMID 36168627]; H1-3 (BioGRID) [PMID 36168627].
ARHGAP24 interacts with H1-4 (BioGRID) [PMID 36168627]; H2BC1 (BioGRID) [PMID 36168627]; H2BC11 (BioGRID) [PMID 36168627]; H2BC12 (BioGRID) [PMID 36168627]; H2BC12L (BioGRID) [PMID 36168627]; H2BC13 (BioGRID) [PMID 36168627]; H2BC14 (BioGRID) [PMID 36168627]; H2BC15 (BioGRID) [PMID 36168627]; H2BC17 (BioGRID) [PMID 36168627]; H2BC18 (BioGRID) [PMID 36168627]; H2BC21 (BioGRID) [PMID 36168627]; H2BC26 (BioGRID) [PMID 36168627]; H2BC3 (BioGRID) [PMID 36168627]; H2BC5 (BioGRID) [PMID 36168627]; H2BC9 (BioGRID) [PMID 36168627]; H4C1 (BioGRID) [PMID 36168627]; H4C11 (BioGRID) [PMID 36168627]; H4C12 (BioGRID) [PMID 36168627]; H4C13 (BioGRID) [PMID 36168627]; H4C14 (BioGRID) [PMID 36168627]; H4C15 (BioGRID) [PMID 36168627]; H4C16 (BioGRID) [PMID 36168627]; H4C2 (BioGRID) [PMID 36168627]; H4C3 (BioGRID) [PMID 36168627]; H4C4 (BioGRID) [PMID 36168627].
ARHGAP24 interacts with H4C5 (BioGRID) [PMID 36168627]; H4C6 (BioGRID) [PMID 36168627]; H4C8 (BioGRID) [PMID 36168627]; H4C9 (BioGRID) [PMID 36168627]; HBA1 (BioGRID) [PMID 36168627]; HBA2 (BioGRID) [PMID 36168627]; HBB (BioGRID) [PMID 36168627]; HBZ (BioGRID) [PMID 36168627]; HCFC1 (BioGRID) [PMID 36168627]; HNRNPK (BioGRID) [PMID 36168627]; HNRNPL (BioGRID) [PMID 36168627]; HNRNPM (BioGRID) [PMID 36168627]; HNRNPR (BioGRID) [PMID 36168627]; HNRNPU (BioGRID) [PMID 36168627]; HNRNPUL1 (BioGRID) [PMID 36168627]; HOXA3 (BioGRID) [PMID 36168627]; HP1BP3 (BioGRID) [PMID 36168627]; HRNR (BioGRID) [PMID 36168627]; HSP90AA1 (BioGRID) [PMID 36168627]; HSP90AB1 (BioGRID) [PMID 36168627]; HSP90B1 (BioGRID) [PMID 36168627]; HSPA1A (BioGRID) [PMID 36168627]; HSPA1B (BioGRID) [PMID 36168627]; HSPA4 (BioGRID) [PMID 36168627]; HSPA5 (BioGRID) [PMID 36168627].
ARHGAP24 interacts with HSPA7 (BioGRID) [PMID 36168627]; HSPA8 (BioGRID) [PMID 36168627]; HSPA9 (BioGRID) [PMID 36168627]; HSPD1 (BioGRID) [PMID 36168627]; HSPE1 (IntAct/BioGRID) [PMID 32203420]; HTATSF1 (BioGRID) [PMID 36168627]; HTT (IntAct) [PMID 17500595]; IGF2BP1 (BioGRID) [PMID 36168627]; IGF2BP3 (BioGRID) [PMID 36168627]; ILF3 (BioGRID) [PMID 36168627]; IMMT (BioGRID) [PMID 36168627]; INTS13 (BioGRID) [PMID 36168627]; IPO5 (BioGRID) [PMID 36168627]; IPO7 (BioGRID) [PMID 36168627]; IRS4 (BioGRID) [PMID 36168627]; JUP (BioGRID) [PMID 36168627]; KATNA1 (BioGRID) [PMID 36168627]; KATNAL1 (BioGRID) [PMID 36168627]; KHDRBS1 (BioGRID) [PMID 36168627]; KHSRP (BioGRID) [PMID 36168627]; KIF2A (BioGRID) [PMID 36168627]; KIF2C (BioGRID) [PMID 36168627]; KIF5B (BioGRID) [PMID 36168627]; KLB (BioGRID) [PMID 36168627]; KLF8 (BioGRID) [PMID 36168627].
ARHGAP24 interacts with KPNB1 (BioGRID) [PMID 36168627]; KRT1 (BioGRID) [PMID 36168627]; KRT10 (BioGRID) [PMID 36168627]; KRT14 (BioGRID) [PMID 36168627]; KRT16 (BioGRID) [PMID 36168627]; KRT2 (BioGRID) [PMID 36168627]; KRT5 (BioGRID) [PMID 36168627]; KRT72 (BioGRID) [PMID 36168627]; KRT9 (BioGRID) [PMID 36168627]; LAMP1 (BioGRID) [PMID 36168627]; LAMP2 (BioGRID) [PMID 36168627]; LARS2 (BioGRID) [PMID 36168627]; LAS1L (BioGRID) [PMID 36168627]; LDHA (IntAct/BioGRID) [PMID 32203420]; LDHB (BioGRID) [PMID 32203420]; LIMA1 (BioGRID) [PMID 36168627]; LMNA (BioGRID) [PMID 32203420, 36168627]; LMNB1 (BioGRID) [PMID 36168627]; LRRC41 (BioGRID) [PMID 36168627]; LRRC47 (BioGRID) [PMID 36168627]; LRRC8E (BioGRID) [PMID 36168627]; LTA4H (BioGRID) [PMID 36168627]; MARS1 (BioGRID) [PMID 36168627]; MAT1A (BioGRID) [PMID 36168627]; MAT2A (BioGRID) [PMID 36168627].
ARHGAP24 interacts with MATR3 (BioGRID) [PMID 36168627]; MBP (BioGRID) [PMID 36168627]; MCM2 (BioGRID) [PMID 36168627]; MCM3 (BioGRID) [PMID 36168627]; MCM4 (BioGRID) [PMID 36168627]; MCM5 (BioGRID) [PMID 36168627]; MCM6 (BioGRID) [PMID 36168627]; MCM7 (BioGRID) [PMID 36168627]; MDH2 (BioGRID) [PMID 36168627]; MFHAS1 (BioGRID) [PMID 36168627]; MIB1 (IntAct/BioGRID) [PMID 32203420]; MIOS (BioGRID) [PMID 36168627]; MOGS (BioGRID) [PMID 36168627]; MOV10 (BioGRID) [PMID 36168627]; MRE11 (BioGRID) [PMID 36168627]; MTHFD1 (BioGRID) [PMID 36168627]; MTHFD1L (BioGRID) [PMID 36168627]; MTREX (BioGRID) [PMID 36168627]; MYH10 (BioGRID) [PMID 36168627]; MYH9 (BioGRID) [PMID 36168627]; NAA15 (BioGRID) [PMID 36168627]; NACA (IntAct/BioGRID) [PMID 32203420]; NAP1L4 (BioGRID) [PMID 36168627]; NARS1 (BioGRID) [PMID 36168627]; NARS2 (BioGRID) [PMID 36168627].
ARHGAP24 interacts with NASP (BioGRID) [PMID 36168627]; NCAPG2 (BioGRID) [PMID 36168627]; NCAPH (BioGRID) [PMID 36168627]; NCBP1 (BioGRID) [PMID 36168627]; NCKAP1 (BioGRID) [PMID 36168627]; NCL (BioGRID) [PMID 36168627]; NEFL (BioGRID) [PMID 36168627]; NEXN (BioGRID) [PMID 36168627]; NFS1 (BioGRID) [PMID 36168627]; NIBAN2 (BioGRID) [PMID 36168627]; NKRF (BioGRID) [PMID 36168627]; NME2 (IntAct/BioGRID) [PMID 32203420]; NMT1 (BioGRID) [PMID 36168627]; NNT (BioGRID) [PMID 36168627]; NOC2L (BioGRID) [PMID 36168627]; NOL11 (BioGRID) [PMID 36168627]; NOL9 (BioGRID) [PMID 36168627]; NONO (BioGRID) [PMID 36168627]; NOP2 (BioGRID) [PMID 36168627]; NPEPPS (BioGRID) [PMID 36168627]; NPLOC4 (BioGRID) [PMID 36168627]; NSUN2 (BioGRID) [PMID 36168627]; NUP88 (BioGRID) [PMID 36168627]; NUP93 (BioGRID) [PMID 36168627]; OLA1 (BioGRID) [PMID 36168627].
ARHGAP24 interacts with OPA1 (BioGRID) [PMID 36168627]; OSBP (BioGRID) [PMID 36168627]; OSBP2 (BioGRID) [PMID 36168627]; OSBPL11 (BioGRID) [PMID 36168627]; P3H1 (BioGRID) [PMID 36168627]; PABPC1 (BioGRID) [PMID 36168627]; PABPC3 (BioGRID) [PMID 36168627]; PACS1 (BioGRID) [PMID 36168627]; PANK4 (BioGRID) [PMID 36168627]; PAPOLA (BioGRID) [PMID 36168627]; PARP1 (BioGRID) [PMID 36168627]; PAX9 (BioGRID) [PMID 36168627]; PCDHA4 (BioGRID) [PMID 36168627]; PCMT1 (BioGRID) [PMID 32203420]; PDCD6IP (BioGRID) [PMID 36168627]; PDIA5 (BioGRID) [PMID 36168627]; PDXDC1 (BioGRID) [PMID 36168627]; PFKM (BioGRID) [PMID 36168627]; PFKP (BioGRID) [PMID 36168627]; PFN1 (IntAct/BioGRID) [PMID 32203420]; PGM1 (BioGRID) [PMID 36168627]; PGM3 (BioGRID) [PMID 36168627]; PIP (BioGRID) [PMID 33961781]; PITRM1 (BioGRID) [PMID 36168627]; PKM (BioGRID) [PMID 36168627].
ARHGAP24 interacts with PLOD2 (BioGRID) [PMID 36168627]; PLS1 (BioGRID) [PMID 36168627]; PLS3 (BioGRID) [PMID 36168627]; PNN (IntAct/BioGRID) [PMID 32203420]; POLR2B (BioGRID) [PMID 36168627]; POU2F1 (BioGRID) [PMID 36168627]; POU2F2 (BioGRID) [PMID 36168627]; POU2F3 (BioGRID) [PMID 36168627]; PPIB (IntAct/BioGRID) [PMID 32203420]; PPP1R12A (BioGRID) [PMID 36168627]; PPP1R9B (BioGRID) [PMID 36168627]; PPP2R1A (BioGRID) [PMID 36168627]; PRDX3 (IntAct/BioGRID) [PMID 32203420]; PRKCSH (BioGRID) [PMID 36168627]; PRMT5 (BioGRID) [PMID 36168627]; PRPF3 (BioGRID) [PMID 36168627]; PSMD1 (BioGRID) [PMID 36168627]; PSMD2 (BioGRID) [PMID 36168627]; PSMD3 (BioGRID) [PMID 36168627]; PSPC1 (BioGRID) [PMID 36168627]; PUF60 (BioGRID) [PMID 36168627]; PYGB (BioGRID) [PMID 36168627]; PYGL (BioGRID) [PMID 36168627]; QARS1 (BioGRID) [PMID 36168627]; RAC1 (IntAct) [PMID 16862148].
ARHGAP24 interacts with RAI14 (BioGRID) [PMID 36168627]; RANBP1 (BioGRID) [PMID 32203420]; RANBP9 (BioGRID) [PMID 36168627]; RARS1 (BioGRID) [PMID 36168627]; RAVER1 (BioGRID) [PMID 36168627]; RBM39 (BioGRID) [PMID 32203420, 36168627]; RDX (BioGRID) [PMID 36168627]; RIT2 (BioGRID) [PMID 36168627]; RNF20 (BioGRID) [PMID 36168627]; RO60 (BioGRID) [PMID 36168627]; ROCK1 (HPRD) [PMID 16862148]; RPA1 (BioGRID) [PMID 36168627]; RPL14 (BioGRID) [PMID 36168627]; RPL4 (BioGRID) [PMID 36168627]; RPN1 (BioGRID) [PMID 36168627]; RPN2 (BioGRID) [PMID 36168627]; RPS27A (BioGRID) [PMID 36168627]; RPS5 (BioGRID) [PMID 36168627]; RRM1 (BioGRID) [PMID 36168627]; RRP1B (BioGRID) [PMID 36168627]; SARDH (BioGRID) [PMID 36168627]; SARS1 (BioGRID) [PMID 36168627]; SDHA (BioGRID) [PMID 36168627]; SEC23A (BioGRID) [PMID 36168627]; SEC23IP (BioGRID) [PMID 36168627].
ARHGAP24 interacts with SEC63 (BioGRID) [PMID 36168627]; SF3A3 (BioGRID) [PMID 36168627]; SF3B2 (BioGRID) [PMID 36168627]; SF3B3 (BioGRID) [PMID 36168627]; SFPQ (BioGRID) [PMID 36168627]; SHTN1 (BioGRID) [PMID 36168627]; SLC16A1 (BioGRID) [PMID 36168627]; SLC1A5 (BioGRID) [PMID 36168627]; SLC3A2 (BioGRID) [PMID 36168627]; SMARCA1 (BioGRID) [PMID 36168627]; SMARCA5 (BioGRID) [PMID 36168627]; SMARCC1 (BioGRID) [PMID 36168627]; SND1 (BioGRID) [PMID 36168627]; SNRNP70 (BioGRID) [PMID 32203420, 36168627]; SRGAP3 (IntAct/BioGRID) [PMID 32203420]; SRPK1 (BioGRID) [PMID 36168627]; SRRT (BioGRID) [PMID 36168627]; SRSF11 (BioGRID) [PMID 36168627]; SSB (IntAct/BioGRID) [PMID 32203420]; SSBP1 (BioGRID) [PMID 32203420]; SSH3 (BioGRID) [PMID 36168627]; SSRP1 (BioGRID) [PMID 36168627]; STAT1 (BioGRID) [PMID 36168627]; STIP1 (BioGRID) [PMID 36168627]; STRN3 (BioGRID) [PMID 36168627].
ARHGAP24 interacts with STT3A (BioGRID) [PMID 36168627]; SUCLG1 (BioGRID) [PMID 36168627]; SURF6 (BioGRID) [PMID 32203420]; SYNCRIP (BioGRID) [PMID 36168627]; TADA2B (BioGRID) [PMID 36168627]; TARS1 (BioGRID) [PMID 36168627]; TBL3 (BioGRID) [PMID 36168627]; TFRC (BioGRID) [PMID 36168627]; TGM1 (BioGRID) [PMID 36168627]; THRA (BioGRID) [PMID 36168627]; THRB (BioGRID) [PMID 36168627]; TKT (BioGRID) [PMID 36168627]; TLE1 (BioGRID) [PMID 36168627]; TLE4 (BioGRID) [PMID 36168627]; TLK2 (BioGRID) [PMID 36168627]; TNPO1 (BioGRID) [PMID 36168627]; TOP1 (BioGRID) [PMID 36168627]; TPI1 (IntAct/BioGRID) [PMID 32203420]; TRIM28 (BioGRID) [PMID 36168627]; TRMT1L (BioGRID) [PMID 36168627]; TRPM6 (BioGRID) [PMID 36168627]; TSR1 (BioGRID) [PMID 36168627]; TUBA1A (BioGRID) [PMID 36168627]; TUBA1B (BioGRID) [PMID 36168627]; TUBA1C (BioGRID) [PMID 36168627].
ARHGAP24 interacts with TUBB (BioGRID) [PMID 36168627]; TUFM (BioGRID) [PMID 36168627]; UBA1 (IntAct/BioGRID) [PMID 32203420, 36168627]; UBA2 (BioGRID) [PMID 36168627]; UBA52 (BioGRID) [PMID 36168627]; UBB (BioGRID) [PMID 36168627]; UBC (BioGRID) [PMID 36168627]; UFL1 (BioGRID) [PMID 36168627]; UNC45A (BioGRID) [PMID 36168627]; USP14 (BioGRID) [PMID 36168627]; USP39 (BioGRID) [PMID 36168627]; UTP18 (BioGRID) [PMID 36168627]; VAC14 (BioGRID) [PMID 36168627]; VCL (BioGRID) [PMID 36168627]; VCP (BioGRID) [PMID 36168627]; VIM (BioGRID) [PMID 36168627]; VPS35 (BioGRID) [PMID 36168627]; VPS53 (BioGRID) [PMID 36168627]; WDR1 (BioGRID) [PMID 36168627]; WDR70 (BioGRID) [PMID 36168627]; WNK2 (BioGRID) [PMID 36168627]; WNK3 (BioGRID) [PMID 36168627]; WWP1 (BioGRID) [PMID 36168627]; XPO1 (BioGRID) [PMID 36168627]; XPOT (BioGRID) [PMID 36168627].
ARHGAP24 interacts with XRCC5 (BioGRID) [PMID 36168627]; XRCC6 (BioGRID) [PMID 36168627]; YARS1 (BioGRID) [PMID 36168627]; ZFP62 (BioGRID) [PMID 36168627]; ZNF100 (BioGRID) [PMID 36168627]; ZNF107 (BioGRID) [PMID 36168627]; ZNF138 (BioGRID) [PMID 36168627]; ZNF235 (BioGRID) [PMID 36168627]; ZNF236 (BioGRID) [PMID 36168627]; ZNF251 (BioGRID) [PMID 36168627]; ZNF257 (BioGRID) [PMID 36168627]; ZNF28 (BioGRID) [PMID 36168627]; ZNF311 (BioGRID) [PMID 36168627]; ZNF319 (BioGRID) [PMID 36168627]; ZNF501 (BioGRID) [PMID 36168627]; ZNF506 (BioGRID) [PMID 36168627]; ZNF540 (BioGRID) [PMID 36168627]; ZNF543 (BioGRID) [PMID 36168627]; ZNF557 (BioGRID) [PMID 36168627]; ZNF568 (BioGRID) [PMID 36168627]; ZNF571 (BioGRID) [PMID 36168627]; ZNF606 (BioGRID) [PMID 36168627]; ZNF615 (BioGRID) [PMID 36168627]; ZNF616 (BioGRID) [PMID 36168627]; ZNF629 (BioGRID) [PMID 36168627].
ARHGAP24 interacts with ZNF658B (BioGRID) [PMID 36168627]; ZNF680 (BioGRID) [PMID 36168627]; ZNF682 (BioGRID) [PMID 36168627]; ZNF701 (BioGRID) [PMID 36168627]; ZNF714 (BioGRID) [PMID 36168627]; ZNF716 (BioGRID) [PMID 36168627]; ZNF718 (BioGRID) [PMID 36168627]; ZNF726 (BioGRID) [PMID 36168627]; ZNF729 (BioGRID) [PMID 36168627]; ZNF74 (BioGRID) [PMID 36168627]; ZNF749 (BioGRID) [PMID 36168627]; ZNF75D (BioGRID) [PMID 36168627]; ZNF766 (BioGRID) [PMID 36168627]; ZNF780B (BioGRID) [PMID 36168627]; ZNF781 (BioGRID) [PMID 36168627]; ZNF813 (BioGRID) [PMID 36168627]; ZNF836 (BioGRID) [PMID 36168627]; ZNF852 (BioGRID) [PMID 36168627]; ZNF879 (BioGRID) [PMID 36168627]; ZNF880 (BioGRID) [PMID 36168627]; ZNF91 (BioGRID) [PMID 36168627]; ZNF93 (BioGRID) [PMID 36168627]; ZSCAN20 (BioGRID) [PMID 36168627]; ZSCAN21 (BioGRID) [PMID 36168627]; ZSCAN22 (BioGRID) [PMID 36168627].
ARHGAP24 interacts with ZW10 (BioGRID) [PMID 36168627].